retinitis pigmentosa 46
Danio rerio, Alliance of Genome Resources disease annotations

A retinitis pigmentosa that has material basis in mutation in the IDH3B gene on chromosome 20p13.

Identifier: DOID:0110409
Synonyms: autosomal recessive retinitis pigmentosa, IDH3B-related; IDH3B-RELATED CONDITION; IDH3B-RELATED DISORDERS; RP46
Parent terms: is a retinitis pigmentosa
Evidence codes: IEA electronic annotation

Associated genes (1):
- idh3b (isocitrate dehydrogenase (NAD(+)) 3 non-catalytic subunit beta): implicated via orthology, IEA based on IDH3B (Hsa)
